Gene list: Acanthocytosis
Species: Homo sapiens
Database: Enrichr library Rare Diseases AutoRIF Gene Lists
Set type: genes associated with a disease
Resource: https://amp.pharm.mssm.edu/geneshot/

Genes (156):
ABCA1 ABCB4 ABCG5 ABR ADD2 AFM AMH ANGPTL3 ANGPTL4 APOA5 APOB APOC2 APOE APTX ATG7 ATN1 ATXN2 BAD BAX BCL2 BORA C3 CA2 CACNA1A CAD
CASP3 CAST CBS CD1A CD1B CD1C CD1D CD34 CD36 CD68 CD79A CETP CFP CFTR CHAC1 CIC CIT COIL CRB3 CRP CTNS CXCR3 CYBB CYP3A4 DMD
ECD EMD EPB41L2 EPO ERG F2 F7 FABP1 FABP2 FAS FH FTL G6PD GAB2 GABRA1 GABRG2 GAN GFAP GLA GNA14 GPI GPIHBP1 GRB2 HBA1 HDAC6
HFE HLA-B HP HTT JPH3 KCNA1 KCNA5 KCNA6 KCNN4 KEL KL LAMP1 LAPTM4A LAT LCAT LDLR LDLRAP1 LIPE LMF1 LPA LPL LYN MAG MAL MARS1
MBP MOG MOK MPG MTM1 MTTP NEUROG3 NKX2-1 NOTO NPC1L1 NPY ORAI1 OTC PAK1 PANK2 PCSK9 PDC PIK3CB POLE POMC PRKN PRL RAC1 REN RHO
RPE RPGR SACS SAR1B SCARB1 SGK1 SLC4A1 SMPD1 SRC SREBF1 SREBF2 SRI STIM1 SYK TBP TFPI TG TRH TTPA TYR ULK1 VAMP8 VIT VPS13A VPS13B
VPS13C VPS13D XG XK XKR3 XKRX
